Gene list: intraepithelial
Species: Homo sapiens
Database: Harmonizome dataset GeneRIF Biological Term Annotations
Set type: biological term
Association: gene-biological term associations from literature-supported statements describing functions of genes
Measurement: association by literature curation

Genes (179):
ABCA5, ACTA1, ALDH3A1, AMACR, ANXA1, ANXA2, APEX1, AR, AURKA, BAX, BCL2, BIRC5, BRCA1, BRCA2, CAV1, CCN1, CCNA1, CCND1, CCNE1, CCR9, CD247, CD274, CD34, CD44, CDH1,
CDKN1A, CDKN1B, CDKN2A, CEACAM1, CFLAR, CFTR, CLDN1, COL25A1, CSF2, CTDSPL, CTNNB1, CTNNBIP1, CX3CL1, CX3CR1, CXCL17, CYP2D6, DAPK1, DNM2, DUSP6, EGFR, ERCC1, ERCC2, ERCC4, ERG, ETV1,
EZR, FLT1, FLT4, FOXP3, FSCN1, GJB2, GRN, GSTA1, GSTM1, GSTP1, GSTT1, HLA-DQB1, HLA-DRB1, HLA-G, HOXA11, HRAS, HSP90AA1, HSPB1, ICAM2, IGF2BP3, IGFBP5, IL15, IL2, IL33, IL6,
INHBA, INHBB, ITGAE, JUN, KATNAL2, KDR, KIT, KRAS, KRT15, KRT19, LAMC1, LGALS9, LLGL2, MCM2, MGMT, MICA, MIF, MIR106B, MIR25, MKI67, MMP2, MMP26, MTAP, MTDH, MTHFR,
MTR, MTRR, MUC1, MUC5AC, MUC6, MYC, NES, NEWENTRY, NLRP1, NME1, NR2C2, OLFM4, ONECUT1, OR51E2, PAX1, PAX8, PCA3, PCDH10, PDCD1, PDPN, PEAK1, PIM1, PLAU, PLAUR, PLK1,
PNMA2, PSCA, PTEN, PTGS2, PTOV1, RARA, RARB, RASSF1, RB1, RBP1, RPS6, RRM2B, RUBCNL, S100P, SCGB3A1, SCRIB, SDC1, SERPINH1, SLC2A1, SLC2A2, SLC2A5, SLC7A5, SMOX, SOCS3, SOX1,
SOX2, SPP1, STAT3, STEAP1, STMN1, TAP1, TAP2, TERC, TERT, TGFB1, TIMP4, TK1, TLR4, TLR7, TLR9, TMPRSS2, TNF, TP53, TP63, TP73, TSLP, TWIST1, ULBP2, VCAN, VEGFA,
VEGFC, VHL, XRCC1, ZNF582
